Pathway: Alpha-synuclein signaling
Species: Rattus norvegicus
Database: NCI-Nature Pathway Interaction Database, Enrichment Map gene sets
Note: members projected from human orthologs

Genes (30):
Bad, Pld2, Prkcd, Csnk2a1, Park7, Ppp2r5d, Uchl1, Snca, Fyn, Ptk2b, Grk5, Yes1, Th, Src, Prkn, Pld1, Hck, Fkbp1a, Slc6a3, Klk6, Lck, Syk, Ube2l3, Plcb2, Maob,
Lyn, Sncaip, Fgr, Tor1a, Blk
